# PMC9338531-13046 2022 2445 MOESM18 ESM.xlsx-AASE ZR75 KD-GeneID AR

Organism: Homo sapiens
Source: Enrichr library Rummagene transcription factors
Set type: gene sets mined from supplementary tables of open-access papers
Resource: https://rummagene.com/

Genes (414):
ABCA2, ACAD9, ACER3, ADGRL1, AGBL2, AGBL5, AKAP10, ALKBH4, ALKBH6, AMBRA1, ANKLE2, ANXA2, ANXA2P2, ANXA9, AP4E1, AP4M1, ARHGAP8, ARHGEF12, ARMC9, ASAP3, ATP5MJ, ATP6V1C2, AUTS2, BAZ1A, BICDL2,
BMPR1A, BRD7, BUB3, BUD23, C1GALT1, C1QTNF6, C2CD3, CALM3, CAP1, CARS2, CBL, CCDC138, CCDC157, CCDC66, CCNI, CCT8, CD320, CD74, CDC16, CDC42BPB, CDK2AP2, CDKN3, CEACAM1, CEACAM5, CEACAM6,
CEACAM7, CENPM, CENPU, CHDH, CHML, CIZ1, CLCN2, CLHC1, CLIP1, CLK3, CLN3, CNDP2, COP1, COPE, COX7B, CPEB4, CPNE1, CRIM1, CSPG5, CSPP1, CYB561A3, CYB5D2, DAG1, DCTN2, DDX31,
DECR2, DEK, DELE1, DHRSX, DHX35, DHX9, DMKN, DNA2, DNAH14, DNAI1, DNALI1, DNASE1, DNHD1, DOC2A, DOP1B, DRG2, DYRK1B, E4F1, EEF1G, EEF2KMT, EHMT2, EIF2AK4, EIF4G3, ELAPOR1, ELOC,
ELOVL2, ELP5, ENTPD5, ENTREP3, EPRS1, ERI3, ETFA, ETFDH, FAM169A, FAM171A2, FAM219B, FAM86B1, FAM86B2, FANCD2, FANCI, FASTKD4, FBRSL1, FBXL6, FBXO44, FKBP1B, FLVCR1, FUBP3, GCOM1, GIGYF1, GLS2,
GNB1, GPAA1, GRB14, GREB1, GRHL2, GSN, HDAC4, HDDC2, HDHD5, HEXD, HMBOX1, HMGA1, HMOX2, HNRNPA2B1, HOMER2, HOOK2, HP1BP3, HSF1, IFI27, IFI27L1, IFI27L2, IFT52, IL6R, IMMP1L, ITGA2B,
JARID2, JMJD7-PLA2G4B, JTB, KANK1, KCTD20, KIF2A, KLRG2, KMT2C, KMT5A, LCA5L, LLGL1, LMF1, LPIN3, LPP, LRCH4, LSG1, LUC7L3, MACF1, MADD, MAN2C1, MAPK15, MAPKAPK5, MED14, MED24, MEIOB,
MFGE8, MFSD8, MIF4GD, MIMS1, MLPH, MOB2, MOV10, MPPE1, MRPS15, MRPS5, MST1, MST1L, MTA1, MTMR12, MUTYH, MYBBP1A, MYD88, MYL6, MYO3A, MYO5B, MYZAP, NAPB, NAXE, NCAPG2, NCOA1,
NCOA6, NDUFB1, NDUFV3, NEU1, NIPA2, NIPAL2, NLGN2, NME4, NME6, NMNAT3, NSL1, NSRP1, NT5DC3, NT5M, NUDT7, NUMA1, OBI1, OCEL1, OCIAD1, OSTC, PARP9, PAXX, PCBP2, PCED1A, PCYT2,
PDLIM2, PEX19, PFDN5, PFDN6, PGAP2, PHACTR2, PHACTR4, PHF1, PHF2, PIGF, PIGX, PLA2G4B, PLPP1, PLPP5, PLS1, PLSCR3, PMS2, POLD3, POLL, POLR1C, POLR2M, PPM1J, PPM1M, PPP1CA, PPP1R9A,
PPP2R5C, PPP4R4, PRLR, PRMT1, PRPF31, PSG1, PSG3, PSG4, PSG6, PSG7, PSG8, PSG9, PSME2, PSRC1, PUS10, RAB15, RAB26, RABEP1, RANGAP1, RAP2C, RASSF7, RBM22, RFC3, RHBG, RHPN1,
RIBC1, RIC8A, RILPL1, RNF157, RNF213, RNF40, RPL13, RPL14, RPL23, RPS23, RPS25, RPS26, RPS26P11, RPS6KL1, RRP1, S100A13, SARS1, SCMH1, SCN8A, SCNN1A, SEMA4A, SERF2, SERPING1, SEZ6L2, SFI1,
SFT2D1, SGMS2, SGSH, SH3GLB2, SHLD2, SHMT1, SHOC2, SIVA1, SLC12A8, SLC25A29, SLC26A6, SLC35B3, SLC38A1, SLC44A1, SLCO4A1, SLU7, SMC2, SMG1, SNRNP48, SNX16, SPATA7, SPG11, SRGAP2, SRSF11, SSX2IP,
STAT2, STK25, STRN4, STXBP6, SULT1A1, SULT1A2, SULT1A3, SULT1A4, SUPT7L, SURF2, SYNE4, SYNGAP1, SYNGR2, SYT7, TADA2A, TAF15, TAF8, TARBP2, TCIRG1, TCOF1, TCTN1, TFDP1, TFDP3, THADA, TLE2,
TM2D1, TMCO6, TMEM132A, TMEM175, TMEM183A, TMEM183BP, TMEM184A, TMEM254, TMEM259, TMEM260, TMEM39B, TMEM79, TMEM98, TMUB2, TPRG1, TRIM27, TRPC1, TSFM, TTC32, TTC6, TUFM, UBFD1, UBR3, UNC45A, UQCC1,
USP10, USP13, USP24, UTRN, WASF1, WDR25, WDR55, WDR62, XRCC1, XYLB, YBX3, YEATS2, ZC3H12A, ZC3H18, ZDHHC20, ZFP62, ZNF107, ZNF148, ZNF185, ZNF208, ZNF274, ZNF346, ZNF428, ZNF638, ZNF639,
ZNF729, ZNF821, ZNF880, ZNF91, ZNF99, ZNG1A, ZNG1B, ZNG1C, ZNG1E, ZNG1F, ZRANB3, ZSCAN25, ZSCAN30, ZSWIM7

Study: PMC9338531
